Organism: Candida albicans SC5314
Source: Gene Ontology annotations
Aspect: biological process
Evidence codes: IBA biological aspect of ancestor; IEA electronic annotation; NAS non-traceable author statement

Genes annotated directly (3):
- PRS (putative proline--tRNA ligase): acts upstream of or within, IEA | involved in, IBA
- CAALFM_CR03350CA (uncharacterized protein): acts upstream of or within, NAS PMID:15470236
- CAALFM_C703660CA (proline--tRNA ligase): involved in, IBA

GO term: prolyl-tRNA aminoacylation
The process of coupling proline to prolyl-tRNA, catalyzed by prolyl-tRNA synthetase. The prolyl-tRNA synthetase is a class-II synthetase. The activated amino acid is transferred to the 3'-OH group of a methionine-accetping tRNA.
Identifier: GO:0006433
Parent terms: is a tRNA aminoacylation for protein translation
